# tissue homeostasis

Organism: Mus musculus
Source: miEAA, miRPathDB GO Biological process mature

microRNAs (9):
- mmu-miR-1191b-3p
- mmu-miR-1224-5p
- mmu-miR-130a-3p
- mmu-miR-130b-3p
- mmu-miR-301a-3p
- mmu-miR-3079-5p
- mmu-miR-34b-3p
- mmu-miR-466f-5p
- mmu-miR-7650-3p
